Organism: Mus musculus
Source: miEAA, NPInter mature

microRNAs (1):
- mmu-miR-1197-3p

microRNA set: Irgq
